Organism: Homo sapiens
Source: Harmonizome dataset DISEASES Text-mining Gene-Disease Association Evidence Scores
Set type: disease
Association: gene-disease associations from automated text-mining of biomedical literature
Measurement: association by text-mining

Genes (223):
MAMLD1, SRD5A2, AR, NR5A1, HOXA13, SRY, ATF3, HSD17B3, HSD3B1, SLC25A25, ZNF503-AS2, LMAN1L, HES3, WT1, HOXA4, HOXB6, FGF8, ATP9B, ZNF30, ZNF181, ZNF302, ZNF599, ZEB2, INSL3, AMH,
PTER, CYP17A1, SHH, HSD3B2, GRAP, GGN, BNC2, MEMO1, BMP7, FGF10, ZNF407, HOXD13, ARNT2, WTAP, SETD5, SPATA7, SRD5A1, DMRT1, BBOX1, HSD17B1P1, CYP11A1, DLX6, ZFY, NETO1, DHH,
NUFIP2, HOXB7, RPL36, RPL35A, TSHZ1, MAML2, MYBPH, STAR, SEMA5A, RPS17, RPS24, RXFP2, ESR2, SOX9, CPLX3, EMX2, LHCGR, IER2, TIPIN, MYO1D, XG, HNRNPUL1, ALG12, RPL11, PRKY,
IRX5, CCN1, DMRT2, RPL5, CTNND2, ESR1, TAOK1, HBQ1, FGFR2, PLCL1, EIF4A1, PRKX, BMP4, FKBP4, ZC3H13, DLX5, RPS10, EPHA6, EYA1, NR0B1, GNRH1, LHFPL5, DND1, HOXA3, MESP2,
STARD3, MID1, LATS1, CYP1A1, PAK3, SHBG, CYP21A2, HOXD11, LFNG, POMC, HES7, IRX6, LAMA4, CFC1, WTIP, RPS19, IRX1, SOSTDC1, TMEM70, MPP3, RPS15, SRPK1, F3, KANK1, RXRG,
TRIM72, UBA52, RPS26, ACP5, RXRB, ZFP36, AKR1D1, EFNB2, OTX1, NOTCH1, SEM1, ANTXR2, TPPP, ZNF501, ZNF763, ZNF569, ZNF629, NCOA2, ZNF44, CYP19A1, DHCR7, DLL3, SORBS1, GLI3, CCN2,
ARHGEF7, RGS1, BCL6B, EGFL7, PAX6, THOP1, OR10K2, GDF6, NPAT, GFRA1, DAZ1, DAZL, GATA5, SIM2, ZFX, MMP11, GSTM1, TEF, TDG, DAZ2, LYVE1, MID2, PLCH2, DCPS, INSC,
THBS4, ZEB1, ZNF436, PGK1, BTG2, TGFBR3, RAD21, SULF1, UBR1, AHR, MAP3K1, SALL1, EPHA7, NTRK2, GATA4, CPT2, POLK, DLG3, FDX1, GSTT1, GSTT4, SMAD5, ALDH3A2, BACE1, EPHB3,
GPC3, CYS1, KLF2, REN, UPK3A, KITLG, CA6, EEF1A1P6, CTSC, CYP11B2, FZD1, CLDN16, GADD45B, NR4A2, TBX5, ECI1, NIPBL, KLK4, EFNB1, NCOR1, PTPA, SIX1, MIXL1

Gene list: hypospadias
A physical disorder characterized by an abnormally placed urethral opening on the underside of the penis or on the perineum. (Human Disease Ontology, DOID_10892)
